anterior compartment syndrome
Homo sapiens, Rat Genome Database disease ontology annotations

Rapid swelling, increased tension, pain, and ischemic necrosis of the muscles of the anterior tibial compartment of the leg, often following excessive PHYSICAL EXERTION.

Identifier: DOID:3933
Synonyms: anterior compartment syndromes; Anterior Tibial Syndrome; anterior tibial syndromes
Parent terms: is a compartment syndrome
Evidence codes: EXP inferred from experiment

Genes annotated directly (1):
- HMOX1 (heme oxygenase 1): EXP from CTD PMID:36193742
